microRNA set: adenine biosynthetic process (GO:0046084)
Species: Mus musculus
Database: miEAA, GO Annotations indirect mature

microRNAs (1):
mmu-miR-362-5p
